Relations of Homo sapiens IFNLR1 in curated interaction databases, through Pathway Commons

IFNLR1 interacts with AFF4 (BioGRID) [PMID 36379255]; ANKRD46 (IntAct/BioGRID) [PMID 32296183]; AP1G2 (BioGRID) [PMID 33961781]; AP2B1 (IntAct) [PMID 35044719]; ATP12A (BioGRID) [PMID 33961781]; ATP2B2 (BioGRID) [PMID 33961781]; AURKA (BioGRID) [PMID 33961781]; BRCA1 (BioGRID) [PMID 36379255]; BRICD5 (IntAct/BioGRID) [PMID 32296183]; BTRC (BioGRID) [PMID 33961781]; C1QL1 (BioGRID) [PMID 33961781]; C1QL4 (BioGRID) [PMID 33961781]; CPT1A (BioGRID) [PMID 33961781]; CTXN3 (IntAct/BioGRID) [PMID 32296183]; CXCR4 (BioGRID) [PMID 33961781]; DPY19L1 (BioGRID) [PMID 33961781]; FAM3C (BioGRID) [PMID 33961781]; FBXO45 (BioGRID) [PMID 36379255]; FBXW11 (BioGRID) [PMID 33961781]; GPR50 (BioGRID) [PMID 33961781]; IFNL1 (IntAct/HPRD) [PMID 12469119, 20934432]; IFNL2 (HPRD) [PMID 12469119]; JAK1 (DIP/BioGRID) [PMID 27133025, 33961781]; LSM8 (BIND/IntAct/BioGRID/HPRD) [PMID 15231747]; MAD2L2 (BioGRID) [PMID 33961781].
IFNLR1 interacts with MR1 (BioGRID) [PMID 33961781]; OSBPL8 (BioGRID) [PMID 33961781]; PAEP (IntAct/BioGRID) [PMID 32296183]; PNPLA6 (BioGRID) [PMID 33961781]; RANBP9 (BioGRID) [PMID 28547582]; RNF10 (BioGRID) [PMID 36379255]; SGPL1 (BioGRID) [PMID 33961781]; SMURF2 (BioGRID) [PMID 36379255]; SRBD1 (BioGRID) [PMID 33961781]; SRCAP (BioGRID) [PMID 33961781]; TMEM18 (BioGRID) [PMID 33961781]; TMEM183A (BioGRID) [PMID 33961781]; TMX1 (BioGRID) [PMID 33961781]; TMX4 (BioGRID) [PMID 33961781]; TOP3B (BioGRID) [PMID 35748872]; TRAF6 (BioGRID) [PMID 28547582]; TRIM21 (BioGRID) [PMID 36379255]; TRIM25 (BioGRID) [PMID 36379255]; TRIM28 (BioGRID) [PMID 36379255]; TTC28 (BioGRID) [PMID 33961781]; USP53 (BioGRID) [PMID 36379255]; USP7 (BioGRID) [PMID 36379255]; ZFP91 (BioGRID) [PMID 36379255]; ZNF598 (BioGRID) [PMID 36379255].
IFNLR1 is in a complex with IFNL1 (IntAct) [PMID 14681455, 30936491]; IFNL2 (IntAct) [PMID 14681455, 30936491]; IFNL3 (IntAct) [PMID 14681455, 30936491]; IFNL4 (IntAct) [PMID 14681455, 30936491]; IL10RB (IntAct) [PMID 14681455, 30936491]; JAK1 (IntAct) [PMID 14681455, 30936491]; TYK2 (IntAct) [PMID 14681455, 30936491].